abnormal cranial synchondrosis
Mus musculus, Mouse Genome Informatics, Mammalian Phenotype annotations of single-gene genotypes

any anomaly in the development of cartilaginous joints or growth centers between bones of the skull base by the formation of hyaline cartilage which is abundant during the growth phase and ultimately ossifies during skeletal maturation; synchondroses are composed of mirror-image growth plates with a central resting zone, proliferative zones, and hypertrophic zones on both sides; in mouse, there are two synchondroses in the midline cranial base, the sphenooccipital and presphenoidal synchondroses

Identifier: MP:0030443
Synonyms: abnormal cranial synchondroses
Parent terms: is a abnormal synchondrosis; is a abnormal cranial cartilage development
Child terms with annotated genes: premature cranial synchondrosis closure (2); abnormal sphenooccipital synchondrosis (3); abnormal presphenoid synchondrosis (1)

Genes whose perturbation gives this phenotype (2):
- Arl6 (ADP-ribosylation factor-like 6): Arl6<tm2Vcs>/Arl6<tm2Vcs> PMID:27170093
- Fgfr2 (fibroblast growth factor receptor 2): Fgfr2<tm3.1Cxd>/Fgfr2<+> PMID:18242159

Further genes annotated to more specific terms (3):
- Csgalnact1 (chondroitin sulfate N-acetylgalactosaminyltransferase 1)
- Fgfr3 (fibroblast growth factor receptor 3)
- Pfas (phosphoribosylformylglycinamidine synthase (FGAR amidotransferase))
